Gene set: adenocarcinomas
Species: Homo sapiens
Database: Harmonizome dataset GeneRIF Biological Term Annotations
Description: A type of carcinoma derived from glandular tissue or in which tumor cells form recognizable glandular structures.. A malignant epithelial tumor with a glandular organization. (Experimental Factor Ontology, EFO_0000228)
Set type: biological term
Association: gene-biological term associations from literature-supported statements describing functions of genes
Measurement: association by literature curation

Genes (353):
ABCB1, ABCC11, ABCF2, ABCG2, ABHD11, ACKR3, ACTN4, ADAM28, AHR, AKR1C3, AKT1, ALDH1A1, ALDH1B1, ALK, ALOX5, ALPL, AMFR, ANO7, ANPEP, ANXA1, ANXA8L1, APAF1, APC, AQP1, AQP3,
AQP4, AR, ASCL1, ATOH1, ATP12A, ATP2A3, AURKA, AXIN1, BCHE, BCL2, BCL2L1, BIRC5, BRAF, BUB1B, CA9, CADM1, CAGE1, CALD1, CALR, CAPG, CASP9, CAV1, CBR1, CCDC6, CCND1,
CCND3, CCNE1, CD24, CD34, CD40, CD44, CD74, CD99, CDC25B, CDH1, CDH17, CDH3, CDK6, CDKN1A, CDKN1B, CDKN2A, CDKN2B, CDX2, CEACAM5, CHEK1, CHGA, CHST2, CLDN1, CLDN10, CLDN18,
CLDN2, CLDN3, CLDN4, CLDN5, CLDN7, CLEC3B, CLU, COL17A1, CPEB4, CSMD1, CTNNB1, CTNNBIP1, CTSB, CTTN, CXCL8, CXCR2, CYP19A1, CYP1A1, CYSLTR1, DKK3, DNM1L, DPP4, E2F3, EDN1, EGFR,
EIF2AK2, EIF4EBP1, ELK1, ENG, EPAS1, EPHA2, ERBB2, ERCC1, ESD, ESR1, ESR2, ETV4, EYA2, FERMT2, FGFR1, FGFR4, FHIT, FOLR1, FOS, FOSL1, FOXA1, FOXM1, FOXP3, FRAT1, FSCN1,
GAST, GATA3, GATA5, GATA6, GCG, GCNT1, GJB1, GKN1, GKN2, GLI1, GNAS, GPBAR1, GPRC5A, GPX3, GPX7, GSTM1, GSTP1, GSTT1, HDAC9, HES1, HGF, HIF1A, HLA-G, HMGB1, HNF1B,
HNF4A, HOXB7, HRAS, HSP90B1, HSPA5, IGBP1, IGF2BP3, IGF2R, IL10, IL32, IL6, IL6ST, INHA, INHBB, INHBC, INS, IQGAP1, IQSEC1, ITGB2, ITGB3, JUN, KCNA3, KDM4B, KDR, KISS1,
KLRK1, KRAS, KRT13, KRT18, KRT20, KRT5, KRT7, KRT8, LAMC2, LAMP3, LDHA, LEF1, LGR5, LIPH, LMO3, LMX1A, LOXL1, LOXL2, LOXL3, MAD2L1, MAP2K4, MAPK1, MB, MCM2, MCM5,
MCM7, MDM2, MET, MIR224, MIR486-1, MIR552, MIR592, MKI67, MLH1, MME, MMP1, MMP2, MMP9, MSH2, MSLN, MT3, MTA3, MTHFR, MTOR, MUC1, MUC16, MUC17, MUC2, MUC4, MUC5AC,
MUC5B, MUC6, MUC8, MYB, MYC, NAMPT, NANOG, NAPSA, NAT1, NDC80, NEWENTRY, NFE2L2, NFIB, NFKB1, NFKBIA, NFYC, NKX2-1, NKX6-1, NOP53, NOS2, NOTCH1, NRG1, NRP1, NTRK1, NTRK2,
NTRK3, NTS, NTSR1, NUF2, OCLN, PARP1, PDGFA, PGR, PIK3CA, PIK3CB, PIM3, PIP, PLA2G10, PLA2G4A, PLAU, PODXL, PPARG, PPP1R1B, PRAME, PRKD1, PROM1, PSEN2, PTCH1, PTEN, PTGFR,
PTGS2, PTN, PTPRR, PTRH2, PXN, PYGB, RAB32, RASSF1, RCAN1, RCAN2, RCAN3, RET, RORA, ROS1, RPRM, S100A2, S100A4, S1PR3, SATB2, SCGB2A2, SERPINB5, SERPINF1, SFN, SFRP1, SH3PXD2A,
SHH, SLC16A4, SLC2A1, SLC5A1, SLC7A5, SLFN11, SLPI, SMAD4, SMAD7, SMTN, SOX1, SOX2, SPEN, SPP1, SST, ST14, STAT3, STAT5A, STK11, STMN1, TCF7L2, TCIM, TERT, TGFB1, TGM2,
THBS4, THRB, TIMP3, TLR4, TMEFF2, TNFAIP8, TNFRSF10B, TNFSF10, TP53, TP63, TTF1, TUBB3, TWIST1, TYMS, UCHL1, UCN, URI1, VAV1, VEGFA, VEGFC, VEGFD, VIM, WNT1, XAF1, XIAP,
YAP1, ZEB1, ZNF582
